GO term: tricarboxylic acid cycle heteromeric enzyme complex
Species: Candida parapsilosis CDC317
Database: Gene Ontology annotations
Description: Any of the heteromeric enzymes that act in the TCA cycle.
Identifier: GO:0045239
Synonyms: TCA cycle enzyme complex
Parent terms: is a catalytic complex; part of cytoplasm
Child terms with annotated genes: oxoglutarate dehydrogenase complex (1)
Aspect: cellular component
Evidence codes: IEA electronic annotation

Genes annotated directly (2):
- FUM12 (Fum12p): part of, IEA
- FUM11 (fumarase): part of, IEA

Further genes annotated to more specific terms (1):
KGD2
